Organism: Caenorhabditis elegans
Source: WormBase phenotype annotations

Genes whose perturbation gives this phenotype (4):
- ina-1 (Integrin alpha ina-1): (allele) WBPaper00038447; (RNAi) WBPaper00038447
- lin-3 (EGF-like domain-containing protein;Protein lin-3): (allele) WBPaper00038447
- vab-19 (ANK_REP_REGION domain-containing protein): (allele) WBPaper00038447; (RNAi) WBPaper00038447
- pat-3 (Integrin beta pat-3): (RNAi) WBPaper00038447

Phenotype: basement membrane gap expansion variant
Animals display variations in the manner in which an opening in the basement membrane (a thin, dense, sheet-like structure built on a network of polymeric laminin and type IV collagen) expands to make way for intertissue connections, compared to control animals.
Identifier: WBPhenotype:0002066
Parent terms: is a basement membrane remodeling variant
